microRNA set: LUZP1
Species: Homo sapiens
Database: miEAA, miRTarBase mature

microRNAs (113):
hsa-miR-98-3p, hsa-miR-4251, hsa-miR-4657, hsa-miR-7849-3p, hsa-miR-15a-5p, hsa-miR-4747-5p, hsa-let-7e-5p, hsa-miR-4800-5p, hsa-miR-7845-5p, hsa-miR-214-3p, hsa-miR-6721-5p, hsa-miR-6758-5p, hsa-miR-924, hsa-miR-6077, hsa-miR-4666a-3p, hsa-miR-558, hsa-miR-6770-5p, hsa-miR-7160-3p, hsa-miR-122-5p, hsa-miR-1296-5p, hsa-miR-3138, hsa-miR-4632-5p, hsa-miR-7111-3p, hsa-miR-6828-5p, hsa-miR-873-5p,
hsa-miR-4487, hsa-miR-6894-5p, hsa-miR-3160-3p, hsa-miR-627-5p, hsa-miR-143-5p, hsa-miR-1286, hsa-miR-92a-2-5p, hsa-miR-7-5p, hsa-miR-2355-5p, hsa-miR-4644, hsa-let-7b-3p, hsa-miR-6857-5p, hsa-miR-4306, hsa-miR-627-3p, hsa-miR-1199-5p, hsa-miR-6508-5p, hsa-miR-186-5p, hsa-miR-937-5p, hsa-miR-4636, hsa-miR-3944-5p, hsa-miR-648, hsa-miR-15b-5p, hsa-miR-16-5p, hsa-miR-93-5p, hsa-miR-300,
hsa-miR-4468, hsa-let-7f-1-3p, hsa-miR-6780a-3p, hsa-miR-526b-5p, hsa-miR-195-5p, hsa-miR-4450, hsa-miR-3619-5p, hsa-miR-6895-5p, hsa-miR-4512, hsa-miR-7843-5p, hsa-miR-516b-5p, hsa-miR-8071, hsa-miR-4436b-3p, hsa-miR-5196-5p, hsa-miR-1253, hsa-miR-6165, hsa-miR-103a-3p, hsa-miR-4646-5p, hsa-miR-1264, hsa-let-7a-3p, hsa-miR-3190-3p, hsa-miR-8067, hsa-miR-204-3p, hsa-miR-3166, hsa-miR-615-3p,
hsa-miR-6838-5p, hsa-miR-4303, hsa-miR-155-5p, hsa-miR-6881-3p, hsa-miR-766-5p, hsa-miR-4722-5p, hsa-miR-4520-3p, hsa-miR-4711-5p, hsa-miR-185-5p, hsa-miR-761, hsa-miR-424-5p, hsa-miR-211-3p, hsa-miR-8085, hsa-miR-6081, hsa-miR-6751-3p, hsa-miR-765, hsa-miR-8081, hsa-miR-381-3p, hsa-miR-4764-5p, hsa-miR-6134, hsa-miR-2467-3p, hsa-miR-4428, hsa-miR-7154-3p, hsa-miR-518c-5p, hsa-miR-497-5p,
hsa-miR-4491, hsa-miR-491-5p, hsa-miR-6856-5p, hsa-miR-6735-5p, hsa-miR-595, hsa-miR-1305, hsa-miR-3616-3p, hsa-miR-296-5p, hsa-miR-4257, hsa-miR-486-3p, hsa-miR-6847-5p, hsa-miR-3151-5p, hsa-miR-6879-5p
